Panel: Metabolic Disorders Superpanel (part 2 of 6)
Species: Homo sapiens
Database: PanelApp Australia gene panels (green: diagnostic grade; amber: borderline; red: low evidence)
Parent terms: is a Metabolic disorders

Genes on the panel, continued:
- CLPX (caseinolytic mitochondrial matrix peptidase chaperone subunit X): red, (monoallelic; protoporphyria, erythropoietic, 2 MONDO:0060729) PMID:28874591 PMID:25957689
- CMPK2: amber, (biallelic; bilateral striopallidodentate calcinosis, MONDO:0008947, CMPK2-related) PMID:36443312
- CNNM2: green, (both monoallelic and biallelic (but biallelic mutations cause a more severe disease form); renal hypomagnesemia 6 MONDO:0013480; Disorders of magnesium metabolism)
- CNOT1: green, (monoallelic; Holoprosencephaly 12 with or without pancreatic agenesis MONDO:0032787)
- COA3: red, (biallelic; Mitochondrial complex IV deficiency, nuclear type 14, MIM#619058) PMID:25604084
- COA5: red, (biallelic; Cardioencephalomyopathy, fatal infantile, due to cytochrome c oxidase deficiency 3 616500) PMID:21457908 PMID:36641477
- COA6: green, (biallelic; Mitochondrial complex IV deficiency, nuclear type 13, MIM# 616501; Cardioencephalomyopathy, fatal infantile, MONDO:0014668) PMID:24549041 PMID:25339201
- COA7: green, (biallelic; Spinocerebellar ataxia, autosomal recessive, with axonal neuropathy 3 MIM#618387) PMID:30885959 PMID:29718187
- COA8: green, (biallelic; Mitochondrial complex IV deficiency, nuclear type 17, MIM#619061) PMID:25175347
- COASY: green, (biallelic; neurodegeneration with brain iron accumulation 6 MONDO:0014290; Disorders of pantothenate and CoA metabolism); (biallelic; Neurodegeneration with brain iron accumulation 6 MIM#615643; Pontocerebellar hypoplasia, type 12 MIM#618266) PMID:25778941 PMID:24360804
- COG1: green, (biallelic; Congenital disorder of glycosylation, type IIg, MIM# 611209) PMID:16537452 PMID:19008299
- COG2: red, (biallelic; Congenital disorder of glycosylation, type IIq (MIM# 617395)) PMID:24784932
- COG3: amber, (biallelic; Congenital disorder of glycosylation, type IIbb, MIM# 620546) PMID:37711075
- COG4: green, (biallelic; Congenital disorder of glycosylation, type IIj 613489) PMID:21185756 PMID:19494034
- COG5: green, (biallelic; Congenital disorder of glycosylation, type IIi, MIM# 613612) PMID:23228021 PMID:31572517
- COG6: green, (biallelic; Congenital disorder of glycosylation, type IIl, MIM# 614576) PMID:20605848 PMID:23430903
- COG7: green, (biallelic; Congenital disorder of glycosylation, type IIe , MIM#608779) PMID:15107842 PMID:17356545
- COG8 (component of oligomeric golgi complex 8): green, (biallelic; Congenital disorder of glycosylation, type IIh, MIM# 611182) PMID:17220172 PMID:28619360
- COQ2 (coenzyme Q2, polyprenyltransferase): green, (biallelic; Coenzyme Q10 deficiency, primary, 1, MIM# 607426; MONDO:0011829) PMID:16400613 PMID:17332895; (biallelic; coenzyme Q10 deficiency, primary, 1 MONDO:0011829) PMID:16400613 PMID:30337132
- COQ4: green, (biallelic; Coenzyme Q10 deficiency, primary, 7, MIM# 616276; Spastic ataxia 10, autosomal recessive, MIM# 620666) PMID:25658047 PMID:26185144
- COQ5: green, (biallelic; Coenzyme Q10 deficiency, primary, 9 MIM#619028) PMID:29044765 PMID:37599337
- COQ6 (coenzyme Q6, monooxygenase): green, (biallelic; Coenzyme Q10 deficiency, primary, 6 MIM#614650) PMID:28125198
- COQ7: green, (biallelic; Coenzyme Q10 deficiency, primary, 8 MIM#616733) PMID:31240163
- COQ8A: green, (biallelic; Coenzyme Q10 deficiency, primary, 4 MIM#612016) PMID:32337771
- COQ8B: green, (biallelic; Nephrotic syndrome, type 9 MIM#615573) PMID:24270420
- COQ9: green, (biallelic; Coenzyme Q10 deficiency, primary, 5, MIM#614654) PMID:19375058 PMID:26081641 | red, (biallelic; encephalopathy-hypertrophic cardiomyopathy-renal tubular disease syndrome MONDO:0013840) PMID:19375058 PMID:26081641
- COX10: green, (biallelic; Mitochondrial complex IV deficiency, nuclear type 3, MIM# 619046) PMID:10767350 PMID:12928484
- COX11: green, (biallelic; Mitochondrial disease (MONDO:0044970), COX11-related) PMID:36030551
- COX14: amber, (biallelic; Mitochondrial complex IV deficiency, nuclear type 10, MIM#	619053) PMID:22243966
- COX15 (cytochrome c oxidase assembly factor COX15): green, (biallelic; Mitochondrial complex IV deficiency, nuclear type 6, MIM# 615119) PMID:33746038 PMID:32232962
- COX16: amber, (biallelic; Mitochondrial complex IV deficiency, nuclear type 22, MIM# 619355; Hypertrophic cardiomyopathy) PMID:33169484
- COX18: green, (biallelic; Mitochondrial complex IV deficiency, nuclear type 25, MIM# 621487; Charcot-Marie-Tooth disease, axonal, type 2MM, MIM# 621488) PMID:40830826
- COX20: green, (biallelic; Mitochondrial complex IV deficiency, nuclear type 11, MIM#619054) PMID:24202787 PMID:31079202
- COX4I1: green, (biallelic; Mitochondrial complex IV deficiency, nuclear type 16, MIM#619060; regression) PMID:28766551 PMID:22592081
- COX4I2 (cytochrome c oxidase subunit 4I2): red, (biallelic; Exocrine pancreatic insufficiency, dyserythropoietic anemia, and calvarial hyperostosis, MIM#612714) PMID:19268275 PMID:22730437
- COX5A: amber, (biallelic; Mitochondrial complex IV deficiency, nuclear type 20, MIM#619064; pulmonary arterial hypertension) PMID:28247525 PMID:35246835
- COX6A1: green, (biallelic; Charcot Marie Tooth disease, recessive intermediate D, MIM# 616039; MONDO:0014467) PMID:25152455 PMID:26302975
- COX6A2: green, (biallelic; Mitochondrial complex IV deficiency, nuclear type 18, MIM#619062) PMID:31155743 PMID:23460811
- COX6B1: green, (biallelic; Mitochondrial complex IV deficiency, nuclear type 7, MIM# 619051) PMID:18499082 PMID:24781756
- COX7B: green, (x-linked; Linear skin defects with multiple congenital anomalies 2, MIM#300887) PMID:23122588
- COX8A: red, (biallelic; Mitochondrial complex IV deficiency, nuclear type 15, MIM#619059) PMID:26685157
- COXFA4: green, (biallelic; Mitochondrial complex IV deficiency, nuclear type 21, MIM#619065; Leigh syndrome) PMID:30361421 PMID:28988874
- CP: green, (biallelic; Aceruloplasminemia, MONDO:0011426) PMID:25661792; (biallelic; 604290 ACERULOPLASMINEMIA; 604290 Hemosiderosis, systemic, due to aceruloplasminemia) PMID:15338274
- CPOX: green, (both monoallelic and biallelic; Coproporphyria 121300; Hereditary coproporphyria (Acute neuropathic porphyrias))
- CPS1: green, (biallelic; carbamoyl phosphate synthetase I deficiency disease MONDO:0009376) PMID:9862865 PMID:29801986; (biallelic; Carbamoylphosphate synthetase I deficiency	237300)
- CPT1A: green, (biallelic; CPT deficiency, hepatic, type IA	255120); (biallelic; CPT deficiency, hepatic, type IA MIM#255120) PMID:25778941 PMID:12189492; (biallelic; CPT deficiency, hepatic, type IA, MIM# 255120) PMID:12189492
- CPT2: green, (both monoallelic and biallelic; CPT II deficiency, infantile MIM#600649; CPT II deficiency, lethal neonatal	MIM#608836) PMID:25778941 PMID:12673791; (biallelic; CPT II deficiency, infantile 600649; CPT II deficiency, lethal neonatal 608836); (biallelic; CPT deficiency, hepatic, type II 600649; CPT II deficiency, lethal neonatal 608836)
- CRAT: amber, (biallelic; Neurodegeneration with brain iron accumulation 8, MIM#	617917; Leigh syndrome) PMID:29395073 PMID:31448845
- CREB3L3: green, (monoallelic; Hypertriglyceridaemia-2, MIM#619324) PMID:32580631 PMID:29954705
- CRLS1: green, (biallelic; Combined oxidative phosphorylation deficiency 57, MIM# 620167) PMID:35147173
- CRPPA: green, (biallelic; Muscular dystrophy-dystroglycanopathy (congenital with brain and eye anomalies), type A, 7 614643; Muscular dystrophy-dystroglycanopathy (limb-girdle), type C, )
- CSGALNACT1: green, (biallelic; Congenital disorder of glycosylation; Skeletal dysplasia, mild, with joint laxity and advanced bone age, MIM# 618870) PMID:31705726 PMID:31325655
- CTH: green, (biallelic; cystathioninuria MONDO:0009058) PMID:20584029 PMID:19428278 | amber, (biallelic; Cystathioninuria MIM#219500) PMID:12574942 PMID:20584029
- CTLA4: green, (monoallelic; Autoimmune lymphoproliferative syndrome, type V (MIM#616100), AD)
- CTNS: green, (biallelic; Cystinosis, late-onset juvenile or adolescent nephropathic	219900; Cystinosis, nephropathic	219800)
- CTSA: green, (biallelic; Galactosialidosis, MIM# 256540) PMID:8514852 PMID:8968752
- CTSC: green, (biallelic; Haim-Munk syndrome MIM#245010; Papillon-Lefevre syndrome MIM#245000) PMID:10581027; (biallelic; ectodermal dysplasia syndrome MONDO:0019287; Other disorders of complex molecule degradation) PMID:31282082 PMID:29884839
- CTSD: green, (biallelic; Ceroid lipofuscinosis, neuronal, 10, MIM# 610127; MONDO:0012414) PMID:16685649 PMID:16670177
- CTSF: green, (biallelic; Ceroid lipofuscinosis, neuronal, 13, Kufs type, MIM# 615362) PMID:28749476 PMID:27668283
- CTSK: green, (biallelic; Pycnodysostosis	265800) PMID:25725806
- CUBN: green, (biallelic; Proteinuria, chronic benign MIM#618884; Imerslund-Grasbeck syndrome 1 MIM#261100) PMID:10080186 PMID:31613795
- CYB5A: amber, (biallelic; Disorders of haem degradation and bilirubin metabolism; methemoglobinemia type 4 MONDO:0009605)
- CYB5R3 (cytochrome b5 reductase 3): green, (biallelic; Disorders of haem degradation and bilirubin metabolism; methemoglobinemia due to deficiency of methemoglobin reductase MONDO:0009606)
- CYBRD1: red, (monoallelic; Iron metabolism disease, MONDO:0002279, CYBRD1-related) PMID:15338274 PMID:27884173
- CYC1: green, (biallelic; Mitochondrial complex III deficiency, nuclear type 6 MIM#615453) PMID:23910460 PMID:34252606
- CYCS: green, (monoallelic; Thrombocytopenia 4, MIM#612004) PMID:18345000 PMID:24326104
- CYP24A1: green, (biallelic; Other disorders of vitamin metabolism; hypercalcemia, infantile, 1 MONDO:0020739)
- CYP27A1 (cytochrome P450 family 27 subfamily A member 1): green, (biallelic; Cerebrotendinous xanthomatosis	MIM#213700; Disorders of bile acid biosynthesis) PMID:2019602; (biallelic; Cerebrotendinous xanthomatosis MIM#213700) PMID:30720493 PMID:2019602
- CYP27B1: green, (biallelic; vitamin D-dependent rickets, type 1A MONDO:0020723; Other disorders of vitamin metabolism)
- CYP2R1: green, (biallelic; vitamin D hydroxylation-deficient rickets, type 1B MONDO:0010810; Other disorders of vitamin metabolism)
- CYP7B1: green, (biallelic; Bile acid synthesis defect, congenital, 3 MIM#613812; Spastic paraplegia 5A, autosomal recessive MIM#270800) PMID:9802883 PMID:18252231
- D2HGDH: green, (biallelic; D-2-hydroxyglutaric aciduria MIM#600721) PMID:25778941 PMID:31349060
- DAP3: green, (biallelic; Perrault syndrome 7, MIM# 621101) PMID:39701103
- DARS2: green, (biallelic; Leukoencephalopathy with brain stem and spinal cord involvement and lactate elevation, MIM# 611105) PMID:17384640 PMID:15002045
- DBH: green, (biallelic; Dopamine beta-hydroxylase deficiency, MIM#223360) PMID:11857564
- DBT (dihydrolipoamide branched chain transacylase E2): green, (biallelic; maple syrup urine disease MONDO:0009563) PMID:29152456 PMID:20570198; (biallelic; Maple syrup urine disease, type II	248600)
- DCAF17: green, (biallelic; Woodhouse-Sakati syndrome MONDO:0009419) PMID:24464444 PMID:19026396
- DCXR: amber, (biallelic; Pentosuria MIM#260800; Disorders of pentose metabolism) PMID:22042873
- DDC: green, (biallelic; Aromatic L-amino acid decarboxylase deficiency, MIM# 608643) PMID:20505134
- DDOST: green, (biallelic; DDOST-congenital disorder of glycosylation MONDO:0013789) PMID:22305527
- DGUOK: green, (biallelic; Mitochondrial DNA depletion syndrome 3 (hepatocerebral type), MIM# 251880; Portal hypertension, noncirrhotic, 1, MIM# 617068)
- DHCR24: green, (biallelic; Desmosterolosis, MONDO:0011217)
- DHCR7: green, (biallelic; Smith-Lemli-Opitz syndrome MIM#270400; Disorders of sterol biosynthesis) PMID:7560069 PMID:9634533
- DHDDS: green, (biallelic; Congenital disorder of glycosylation, type 1bb, MIM# 621567) PMID:27343064 PMID:21295283
- DHFR: green, (biallelic; Megaloblastic anemia due to dihydrofolate reductase deficiency, MIM#	613839) PMID:21310276 PMID:21310277
- DHODH: green, (biallelic; Miller syndrome MIM#263750; Disorders of pyrimidine metabolism) PMID:19915526
- DHRSX: green, (biallelic; Congenital disorder of glycosylation, type 1DD, MIM#	301133) PMID:38821050
- DHTKD1: green, (biallelic; 2-aminoadipic 2-oxoadipic aciduria MONDO:0008774); (biallelic; 2-aminoadipic 2-oxoadipic aciduria MONDO:0008774) PMID:26141459 PMID:25860818
- DLAT: green, (biallelic; Pyruvate dehydrogenase E2 deficiency MIM#245348) PMID:34138529
- DLD: green, (biallelic; Dihydrolipoamide dehydrogenase deficiency MIM#246900) PMID:3769994 PMID:8506365; (biallelic; pyruvate dehydrogenase E3 deficiency MONDO:0009529) PMID:3769994 PMID:8506365
- DMGDH: red, (biallelic; Dimethylglycine dehydrogenase deficiency MIM#605850) PMID:11231903 PMID:18937046; (biallelic; dimethylglycine dehydrogenase deficiency MONDO:0011610) PMID:11231903
- DMXL2: red, (monoallelic; Polyendocrine-polyneuropathy syndrome , MIM#	616113) PMID:30237576 PMID:31688942
- DNA2 (DNA replication helicase/nuclease 2): green, (both monoallelic and biallelic; Seckel syndrome 8, MIM#615807; Progressive external ophthalmoplegia with mitochondrial DNA deletions, autosomal dominant 6 MIM#615156) PMID:24389050 PMID:31045292
- DNAJA3: amber, (biallelic; Mitochondrial disease, MONDO:0044970, DNAJA3-related) PMID:34750646 PMID:30770860
- DNAJC12: green, (biallelic; Hyperphenylalaninemia, mild, non-BH4-deficient, MIM#	617384) PMID:28132689 PMID:30139987; (biallelic; hyperphenylalaninemia due to DNAJC12 deficiency MONDO:0044304) PMID:28132689 PMID:30179615
- DNAJC19 (DnaJ heat shock protein family (Hsp40) member C19): green, (biallelic; 3-methylglutaconic aciduria type 5 MONDO:0012435) PMID:29152456 PMID:16055927; (biallelic; 3-methylglutaconic aciduria, type V MIM#610198) PMID:16055927 PMID:17244376
- DNAJC3: green, (biallelic; juvenile-onset diabetes mellitus-central and peripheral neurodegeneration syndrome MONDO:0014523) PMID:33486469 PMID:34630333
- DNAJC30: green, (biallelic; Leber Hereditary Optic Neuropathy, MIM#619382)
- DNAJC5: green, (monoallelic; Ceroid lipofuscinosis, neuronal, 4 (Kufs type), MONDO:0008083) PMID:21820099 PMID:22073189
- DNM1L: green, (both monoallelic and biallelic; Encephalopathy, lethal, due to defective mitochondrial peroxisomal fission 1, MONDO:0013726)
- DNM2: green, (both monoallelic and biallelic (but biallelic mutations cause a more severe disease form); Centronuclear myopathy 1	160150	AD	3 Charcot-Marie-Tooth disease, axonal type 2M, MIM#	606482; Charcot-Marie-Tooth disease, dominant intermediate B, MIM#	606482)
- DOLK: green, (biallelic; DK1-CDG, MONDO:0012556; Congenital disorder of glycosylation, type Im, MIM# 610768) PMID:17273964 PMID:22242004
- DPAGT1: green, (biallelic; Congenital disorder of glycosylation, type Ij, MIM# 608093; DPAGT1-CDG MONDO:0011964) PMID:12872255 PMID:22492991
- DPM1: green, (biallelic; Congenital disorder of glycosylation, type Ie, MIM# 608799) PMID:23856421 PMID:16641202
- DPM2: green, (biallelic; Congenital disorder of glycosylation, type Iu, MIM#615042) PMID:23109149 PMID:33129689
- DPM3: green, (biallelic; Muscular dystrophy-dystroglycanopathy (limb-girdle), type C, 15 , MIM#612937; Muscular dystrophy-dystroglycanopathy (congenital with impaired intellectual devel) PMID:31266720 PMID:28803818
- DPYD: green, (biallelic; Dihydropyrimidine dehydrogenase deficiency MIM#274270; 5-fluorouracil toxicity MIM#274270) PMID:8051923; (biallelic; Dihydropyrimidine dehydrogenase deficiency MONDO:0010130; Disorders of pyrimidine metabolism) PMID:8051923 PMID:29152729
- DPYS: green, (biallelic; Dihydropyrimidinuria MONDO:0009111; Disorders of pyrimidine metabolism) PMID:9718352 PMID:29054612; (biallelic; Dihydropyrimidinuria MIM#222748; Disorders of pyrimidine metabolism)
- DSE (dermatan sulfate epimerase): red, (biallelic; Ehlers-Danlos syndrome, musculocontractural type 2 (MIM# 615539)) PMID:23704329
- DUT: green, (biallelic; Bone marrow failure and diabetes mellitus syndrome (MIM#620044)) PMID:28073829 PMID:35611808
- DYRK1B: green, (monoallelic; Metabolic syndrome (coronary artery disease, hypertension, central obesity and diabetes); Abdominal obesity-metabolic syndrome 3, 615812) PMID:34193236 PMID:34786696
- EARS2 (glutamyl-tRNA synthetase 2, mitochondrial): green, (biallelic; Leigh syndrome MONDO:0009723; Combined oxidative phosphorylation deficiency 12 MIM#614924) PMID:22492562 PMID:23008233
- EBP: amber, (x-linked; Chondrodysplasia punctata, X-linked dominant (MIM#302960)) PMID:12509714
- ECHS1: green, (biallelic; Leigh syndrome MONDO:0009723) PMID:26000322 PMID:25393721; (biallelic; Mitochondrial short-chain enoyl-CoA hydratase 1 deficiency, MIM#	616277) PMID:31399326 PMID:25125611
- EDEM3: green, (biallelic; Congenital disorder of glycosylation, type 2V, MIM# 619493) PMID:34143952
- EIF2AK3: green, (biallelic; Wolcott-Rallison syndrome MONDO:0009192; neonatal diabetes mellitus MONDO:0016391) PMID:20202148 PMID:11997520
- EIF2B1: green, (monoallelic; Neonatal diabetes mellitus, MONDO:0016391, EIF2B1-related) PMID:31882561
- EIF2S3: green, (x-linked; microcephaly; MEHMO syndrome (X-linked NDM and microcephaly),300148) PMID:28055140
- ELAC2: green, (biallelic; Combined oxidative phosphorylation deficiency 17, MIM#615440) PMID:23849775 PMID:31045291
- ENO3: green, (biallelic; Glycogen storage disease XIII, MIM#612932) PMID:31741825 PMID:11506403
- ENPP1: green, (both monoallelic and biallelic; Cole disease, MIM# 615522; Hypophosphatemic rickets, autosomal recessive, 2, MIM# 613312) PMID:20016754 PMID:12881724
- EOGT: green, (biallelic; Adams-Oliver syndrome 4 (MIM  #615297); scalp aplasia cutis congenita)
- EPG5: green, (biallelic; Disorders of autophagy; Vici syndrome MONDO:0009452) PMID:33674710 PMID:34130600; (biallelic; Vici syndrome MIM#242840; Congenital disorders of autophagy) PMID:23222957 PMID:26715604
- EPHX1: amber, (monoallelic; Hereditary lipodystrophy, MONDO:0020087, EPHX1-related) PMID:34342583 | red, (biallelic; Familial hypercholanemia MONDO:0011905; Other disorders of vitamin metabolism) PMID:34342583
- EPM2A: green, (biallelic; Epilepsy, progressive myoclonic 2A (Lafora), MIM# 254780) PMID:9771710
- ERAL1: amber, (biallelic; Perrault syndrome 6, MIM#	617565) PMID:28449065
- ERCC6L2: red, (biallelic; Bone marrow failure syndrome 2, MIM#615715) PMID:29987015 PMID:24507776
- ETFA: green, (biallelic; Glutaric acidemia IIA MIM#231680; Multiple acyl-CoA dehydrogenase deficiency (MADD)) PMID:1882842 PMID:12815589; (biallelic; Glutaric acidemia IIA	231680); (biallelic; multiple acyl-CoA dehydrogenase deficiency MONDO:0009282; Disorders of mitochondrial fatty acid oxidation); (biallelic; Glutaric acidemia IIA, MIM# 231680)
- ETFB: green, (biallelic; Glutaric acidemia IIB MIM#231680; Multiple acyl-CoA dehydrogenase deficiency (MADD)) PMID:12815589 PMID:7912128; (biallelic; multiple acyl-CoA dehydrogenase deficiency MONDO:0009282; Disorders of mitochondrial fatty acid oxidation); (biallelic; Glutaric acidemia IIB, MIM# 231680); (biallelic; Glutaric acidemia IIB	231680) PMID:27081516
- ETFDH: green, (biallelic; Glutaric acidemia IIC, MIM# 231680); (biallelic; Glutaric acidemia IIC	231680); (biallelic; Glutaric acidemia IIC MIM#231680; Multiple acyl-CoA dehydrogenase deficiency (MADD)) PMID:19249206 PMID:17412732; (biallelic; multiple acyl-CoA dehydrogenase deficiency MONDO:0009282; Disorders of mitochondrial fatty acid oxidation)
- ETHE1: green, (biallelic; Ethylmalonic encephalopathy, MIM#	602473) PMID:18593870; (biallelic; Ethylmalonic encephalopathy , MIM#602473) PMID:14732903 PMID:28933811
- EXOSC3: amber, (biallelic; Pontocerebellar hypoplasia, type 1B	614678; Intellectual disability) PMID:28687512
- EXT1: green, (monoallelic; Exostoses, multiple, type 1 133700; Multiple exostoses type I (Disorders of protein O-glycosylation, O-xylosylglycan synthesis deficiencies)) PMID:7550340 PMID:9521425
- EXT2: green, (both monoallelic and biallelic; Seizures, scoliosis, and macrocephaly syndrome 616682; Exostoses, multiple, type 2 133701) PMID:30288735 PMID:30075207
- EXTL3: green, (biallelic; Immunoskeletal dysplasia with neurodevelopmental abnormalities, MIM# 617425) PMID:28132690 PMID:28148688
- FAH: green, (biallelic; tyrosinemia type I MONDO:0010161) PMID:20301688 PMID:8318997
- FAR1: green, (both monoallelic and biallelic; Peroxisomal fatty acyl-CoA reductase 1 disorder (MIM#616154); Cataracts, spastic paraparesis, and speech delay, MIM#619338) PMID:25439727 PMID:33239752
- FARS2: green, (biallelic; combined oxidative phosphorylation defect type 14 MONDO:0013986; hereditary spastic paraplegia 77 MONDO:0014882) PMID:30250868 PMID:30177229
- FASTKD2: green, (biallelic; Combined oxidative phosphorylation deficiency 44, MIM# 618855; FASTKD2-related infantile mitochondrial encephalomyopathy MONDO:0015632) PMID:18771761 PMID:28499982
- FASTKD5: green, (biallelic; Mitochondrial complex IV deficiency, nuclear type 24, MIM# 621431)
- FBP1: green, (biallelic; Fructose-1,6-bisphosphatase deficiency, MIM# 229700) PMID:9382095
- FBXL4: green, (biallelic; Mitochondrial DNA depletion syndrome 13 (encephalomyopathic type) MIM#615471) PMID:28940506
- FCSK: green, (biallelic; Congenital disorder of glycosylation with defective fucosylation 2, MIM#	618324) PMID:30503518 PMID:35718084
- FDFT1: green, (biallelic; squalene synthase deficiency MONDO:0032566) PMID:29909962
- FDX2: green, (biallelic; Mitochondrial myopathy, episodic, with optic atrophy and reversible leukoencephalopathy, MIM# 251900; inborn mitochondrial myopathy MONDO:0009637) PMID:24281368 PMID:28803783
- FDXR: green, (biallelic; Auditory neuropathy and optic atrophy, MIM#617717; Neurodevelopmental disorder with mitochondrial abnormalities, optic atrophy, and developmental regression, MI) PMID:30250212 PMID:28965846
- FECH: green, (biallelic; Protoporphyria, erythropoietic, autosomal recessive, 177000) PMID:20105171 PMID:23016163 | amber, (biallelic; EPP1; 177000 PROTOPORPHYRIA, ERYTHROPOIETIC, 1) PMID:20857522 PMID:26387792
- FH (fumarate hydratase): green, (both monoallelic and biallelic; hereditary leiomyomatosis and renal cell cancer MONDO:0007888; fumaric aciduria MONDO:0011730) PMID:11865300 PMID:28300276
- FICD: amber, (biallelic; Monogenic diabetes, MONDO:0015967, FICD-related) PMID:36704923 PMID:36136088
- FKRP: green, (biallelic; Muscular dystrophy-dystroglycanopathy (congenital with brain and eye anomalies), type A, 5 613153; Muscular dystrophy-dystroglycanopathy (congenital with or wit)
- FKTN: green, (biallelic; Muscular dystrophy-dystroglycanopathy (congenital with brain and eye anomalies), type A, 4 253800; Muscular dystrophy-dystroglycanopathy (congenital without men)
- FLAD1: green, (biallelic; Lipid storage myopathy due to flavin adenine dinucleotide synthetase deficiency, MIM#	255100) PMID:25058219 PMID:27259049; (biallelic; myopathy with abnormal lipid metabolism MONDO:0009703; Disorders of riboflavin metabolism); (biallelic; Lipid storage myopathy due to flavin adenine dinucleotide synthetase deficiency MIM#255100) PMID:34454814 PMID:34718578
- FMO3: green, (biallelic; Trimethylaminuria MIM#602079; Disorders and variants of other enzymes that oxidise xenobiotics) PMID:27604308 PMID:9536088; (biallelic; trimethylaminuria MONDO:0011182) PMID:31317802 PMID:28649550
- FOLR1: green, (biallelic; Neurodegenerative syndrome due to cerebral folate transport deficiency MONDO:0013110; Disorders of folate metabolism) PMID:27743887 PMID:30420205; (biallelic; Neurodegeneration due to cerebral folate transport deficiency, MIM#	613068) PMID:19732866 PMID:30420205
- FOXC2: red, (unknown; Lymphedema-distichiasis syndrome, 153400; Lymphedema-distichiasis syndrome with renal disease and diabetes mellitus, 153400)
- FOXP3: green, (x-linked; immune dysregulation-polyendocrinopathy-enteropathy-X-linked syndrome MONDO:0010580) PMID:11137992 PMID:32234571
- FOXRED1: green, (biallelic; Mitochondrial complex I deficiency, nuclear type 19 MIM#618241) PMID:33613441
- FTCD: green, (biallelic; Glutamate formiminotransferase deficiency MIM#229100; Disorders of histidine, tryptophan or lysine metabolism)
- FTH1: red, (monoallelic; Hemochromatosis, type 5, MIM#	615517) PMID:11389486
- FTL: green, (monoallelic; 606159 NEURODEGENERATION WITH BRAIN IRON ACCUMULATION 3; LFTD) PMID:23940258 PMID:18413574
- FUCA1: green, (biallelic; Fucosidosis, MIM# 230000; MONDO:0009254) PMID:10094192
- FUT8: green, (biallelic; Congenital disorder of glycosylation with defective fucosylation, 618005) PMID:29304374
- FXN (frataxin): green, (biallelic; Friedreich ataxia, MIM# 229300) PMID:10500103 PMID:11351132
- FXYD2: amber, (monoallelic; Renal hypomagnesemia 2 MONDO:0007937, Disorders of magnesium metabolism)
- G6PC1: green, (biallelic; Glycogen storage disease Ia, MIM# 232200) PMID:8733042
- G6PC3: green, (biallelic; Dursun syndrome 612541; Neutropenia, severe congenital 4, autosomal recessive 612541) PMID:21385794
- GAA: green, (biallelic; Glycogen storage disease II (MIM#232300); MONDO:0009290) PMID:25103075 PMID:27365701; (biallelic; Glycogen storage disease II, MIM# 232300; MONDO:0009290) PMID:16917947
- GABBR2: green, (monoallelic; Developmental and epileptic encephalopathy, 59 MONDO:0033368; Gamma-aminobutyric acid neurotransmitter disorders) PMID:35850019
- GABRA1: green, (monoallelic; Epileptic encephalopathy, early infantile, 19, MIM# 615744) PMID:24623842
- GABRB1: green, (monoallelic; Developmental and epileptic encephalopathy, 45 MONDO:0014942; Gamma-aminobutyric acid neurotransmitter disorders) PMID:23934111 PMID:27273810
- GABRB2: green, (monoallelic; Epileptic encephalopathy, infantile or early childhood, 2 MONDO:0020631; Gamma-aminobutyric acid neurotransmitter disorders) PMID:27789573 PMID:35850019
- GABRB3: green, (monoallelic; Epileptic encephalopathy, early infantile, 43, MIM# 617113) PMID:23934111 PMID:27476654
- GABRD: green, (monoallelic; Intellectual disability; Epilepsy) PMID:15115768 PMID:34633442
- GABRG2: green, (monoallelic; Epileptic encephalopathy, early infantile, 74 618396; Epilepsy, generalized, with febrile seizures plus, type 3 607681) PMID:11326274 PMID:11326275
- GAD1: green, (biallelic; Developmental and epileptic encephalopathy 89, MIM# 619124) PMID:28454995 PMID:31144778
- GALC: green, (biallelic; Krabbe disease, MIM# 245200; MONDO:0009499) PMID:20886637
- GALE: green, (biallelic; Galactose epimerase deficiency MIM#230350; Disorders of galactose metabolism) PMID:27604308 PMID:9700591
- GALK1 (galactokinase 1): green, (biallelic; Galactokinase deficiency with cataracts MIM#230200; Disorders of galactose metabolism) PMID:27604308 PMID:5129682
- GALM: green, (biallelic; Galactosemia IV MIM#618881; Disorders of galactose metabolism) PMID:30451973 PMID:30910422
- GALNS: green, (biallelic; Mucopolysaccharidosis IVA, MIM# 253000; MONDO:0009659) PMID:9298823
- GALNT2: green, (biallelic; Congenital disorder of glycosylation, type IIt, MIM# 618885) PMID:32293671
- GALNT3 (polypeptide N-acetylgalactosaminyltransferase 3): green, (biallelic; Tumoral calcinosis, hyperphosphatemic, familial, 1, MIM# 211900) PMID:15133511 PMID:20358599
- GALT: green, (biallelic; Galactosemia MIM#230400; Disorders of galactose metabolism) PMID:27604308 PMID:2011574
- GAMT: green, (biallelic; guanidinoacetate methyltransferase deficiency MONDO:0012999) PMID:20301745 PMID:17466557; (biallelic; Cerebral creatine deficiency syndrome 2 MIM#612736; Disorders of creatinine metabolism) PMID:27604308 PMID:8651275
- GARS1: green, (both monoallelic and biallelic; Mitochondrial disease (MONDO:0044970), GARS1-related; Spinal muscular atrophy, infantile, James type, MIM# 619042) PMID:17101916 PMID:22462675
- GATA1: amber, (x-linked; Thrombocytopenia, X-linked, with or without dyserythropoietic anemia, 300367; Congenital erythropoietic porphyria) PMID:25251786 PMID:17148589
- GATA4: green, (monoallelic; neonatal diabetes mellitus MONDO:0016391) PMID:27810688 PMID:24696446
- GATA6: green, (monoallelic; pancreatic hypoplasia-diabetes-congenital heart disease syndrome MONDO:0010802) PMID:25706805 PMID:25708516
- GATB: amber, (biallelic; inborn mitochondrial metabolism disorder MONDO:0004069) PMID:30283131 PMID:38703036
- GATC: red, (biallelic; Mitochondrial cardiomyopathy) PMID:30283131
- GATM: green, (biallelic; Cerebral creatine deficiency syndrome 3 MIM#612718) PMID:11555793 PMID:27604308; (biallelic; AGAT deficiency MONDO:0012996) PMID:26490222 PMID:23770102
- GBA1: green, (biallelic; 230800 Gaucher disease, type I; 230900 Gaucher disease, type II) PMID:27265538 PMID:27816428; (biallelic; Gaucher disease, perinatal lethal, MIM# 608013; Gaucher disease, type I, MIM# 230800)
- GBE1: green, (biallelic; Glycogen storage disease due to glycogen branching enzyme deficiency MONDO:0009292) PMID:8613547
- GCDH: green, (biallelic; glutaryl-CoA dehydrogenase deficiency MONDO:0009281); (biallelic; Glutaricaciduria, type I MIM#231670; Organic acidurias) PMID:27604308 PMID:8541831
- GCH1: green, (both monoallelic and biallelic (but biallelic mutations cause a more severe disease form); Hyperphenylalaninemia, BH4-deficient, B, MIM# 233910; Dystonia, DOPA-responsive, with or without hyperphenylalaninemia, MIM# 128230); (both monoallelic and biallelic (but biallelic mutations cause a more severe disease form); GTP cyclohydrolase I deficiency MONDO:0100184)
- GCK (glucokinase): green, (both monoallelic and biallelic (but biallelic mutations cause a more severe disease form); Diabetes mellitus, noninsulin-dependent, late onset, AD (MIM#125853); Diabetes mellitus, permanent neonatal 1, AR (MIM#606176)) PMID:19790256
